# Cebpa (CCAAT/enhancer binding protein alpha) (part 1 of 9)

Organism: Mus musculus
Source: UniBind robust binding sites
Method: ChIP-seq peaks with a well-placed motif match, within 1000 bases of a transcription start site; from most of the collection's experiments

Genes with a site, most supported first (22357):
Hnrnph1, Nup35, Hipk3, Il6ra, Gm42809, Prkag2, 2900005J15Rik, Prmt3, Acadsb, Ikzf5, Ndel1, Per1, Stat3, Mideas, Iars1, Hmgxb3, Man1b1, Pex16, Trib3, Rad23b, Abhd11, Cox19, Rpia, Echs1, Cotl1,
ENSMUSG00000097812, Hmbs, Syncrip, Lztfl1, Stk25, Gm28536, Mpc2, Dcaf6, Slc1a4, Eif4a1, Psmb3, Taco1, ENSMUSG00000085255, Cast, Nnt, ENSMUSG00000116207, Gm37947, ENSMUSG00000091412, Ndrg1, Tomm6, Tomm6os, ENSMUSG00000117375, Nars1, Smarca2, Cutc,
Cox15, Pole3, 4933430I17Rik, Nsun4, Ssu72, Galnt9, Ccdc77, Ybx3, H2aj, ENSMUSG00000105415, Leng9, Ccdc97, Gm32031, Spty2d1, Sephs2, Hmox1, Zbtb44, ENSMUSG00000111673, Tbrg1, Neil1, Smad6, Mcm3, Gm20587, Cenpl, Dars2,
Gm34921, Zrsr1, Mnt, Mis18bp1, Dhrs7, Enc1, Slc45a4, Ppm1f, Klhl24, Abcc5, ENSMUSG00000089849, Gtf2f1, ENSMUSG00000109739, Map3k8, 4833419F23Rik, Gm50096, Etf1, Spry4, ENSMUSG00000118257, Sf3b2, Gm50203, Pdss1, ENSMUSG00000069136, Ap5s1, Acss2,
Rbm39, Fip1l1, Atp6v1f, Gm27252, Pcf11, Fam168a, Sec23ip, Gm44672, Irf2, Gm16675, Herpud1, Gm15890, Cep295, Prkx, Morf4l2, Stat1, Ddit3, ENSMUSG00000092384, LOC139637967, Zzef1, Cyb5d2, Gosr1, Eif1, ENSMUSG00000102151, Trib1,
Ccdc191, Qtrt2, Nfkbiz, Kifc5b, ENSMUSG00000117414, ENSMUSG00000118330, Got1, Chac1, Top1, Mbnl1, Ilf2, Prune1, Stk40, Abcb1b, Gm5106, Abcf2, Arhgap24, Aacs, Pdap1, Bud31, Bms1, Atp1a3, Dedd2, ENSMUSG00000108523, Eid2b,
AI987944, Gm17102, Fes, 4833411C07Rik, ENSMUSG00000109291, Atp7b, Alg11, Rhoa, Tcta, Gm28095, Rnf149, Mthfd1l, Ahi1, Ccdc47, Mfsd11, Srsf2, Usp36, Mafg, Psen1, Dtnbp1, Slc38a2, Gm38144, Cnpy3, Tgif1, Mocos,
Echdc3, Tank, Ttc21b, Mindy1, H4c14, Gm38227, Rcc2, Zbtb48, Ccng2, Abraxas1, Gm43514, Ptcd1, Cpsf4, Lrrc61, ENSMUSG00000101655, Hnrnpf, Misfa, Isg20, Letm2, ENSMUSG00000043794, Aars1, Phip, Atg16l1, Atf3, Csnk1g2,
Ppia, Nlrp3, Rffl, Ggnbp2, Amz2, Mia2, Nfil3, Ebag9, Xrcc6, Desi1, Litaf, Dynlt2b, Cd47, D16Ertd472e, Chd1, Rasgrp2, Prdx5, Dclre1c, Rc3h2, Arl14ep, Knl1, Csde1, Hmgn2, Cyp51, Napepld,
Uvssa, Baz1b, Trim56, Gm42791, 5930430L01Rik, Gcc1, Sbf2, Thumpd1, Cars1, ENSMUSG00000086828, Yipf2, Timm29, Plscr4, Xrcc5, Cyp27a1, Ppp2r5a, Arl1, Gm4925, Mars1, Fancl, Zfp672, Cntrob, Trappc1, Coasy, Cyth1,
Oxsm, Gm49342, Pnp, Dleu2, Pabpc1, Atf4, Prkag1, Tuba1c, Cryzl1, E4f1, C3, Prepl, Camkmt, Tmco6, Sf1, Mark2, 2410080I02Rik, Fut7, Cry2, ENSMUSG00000082044, Sars1, Gbp2, Btf3l4, Txndc12, Pafah2,
Tex261, Gm16556, Lockd, Gys1, Ruvbl2, Sphk2, Rpl18, Spns1, Nupr1, Adcy7, Nudt21, Ogfod1, Sdhd, Timm8b, Acaa1a, Ogt, Arid5a, Ppp1r15b, Gm26616, Atf6, Mfsd4b3-ps, Bcr, Hal, Zkscan6, Kat7,
Nmt1, Pycr1, Gm47794, Jmjd8, Cndp2, Cdnf, Msantd7, Hspa14, Fnbp4, Samhd1, Tal1, Gpat3, ENSMUSG00000087611, Coq5, Septin14, Tecpr1, Gm43267, Gm15739, Hnrnpa2b1, Cbx3, ENSMUSG00000042087, Clec12a, B9d2, Gm45548, Naxd,
AI429214, Hp, Usp2, Man2c1, Man2c1os, Fyco1, Gm14493, Tmbim1, Hsd17b7, 3110045C21Rik, ENSMUSG00000053925, Utrn, ENSMUSG00000112539, Mmp19, Tmed4, Sh3bp5l, Gm11520, Dus1l, Iah1, Arl15, Prr13, Ccnd3, Mocs1, Gm20540, Rbm4,
Tbc1d13, Dhrs9, Slc20a1, Gm56350, Gins1, Rab5if, Slc33a1, Cdc42se1, Mllt11, Psmb2, Epb41, Spen, Acad10, Brap, Tmed2, Klhdc10, Smim10l1, Atxn2l, Cd2bp2, Eif4ebp1, Clcn3, Phaf1, Gm38379, Ftsj1, Ids,
ENSMUSG00000097113, Degs1, Vps26a, Kifbp, ENSMUSG00000105203, Slc35e3, Irak3, Dhrs7b, Spop, Ddx42, Fdxr, Gtpbp4, Uqcrfs1, Tdrd3, Lrrc14, Recql4, Txnl1, Bmf, Tm9sf4, Tmem154, Orm1, Dmac1, ENSMUSG00000070717, Ubr4, Gpr153,
Vkorc1l1, Sh2b2, N4bp2l1, Ift56, Erc1, ENSMUSG00000107946, Ube2m, Ccp110, Tnfrsf23, Mcf2l, Cyb5r4, Eola1, Hdlbp, Septin2, Sept2, Gm16548, Hsd11b1, Zbtb7a, 2310039L15Rik, Gm34574, ENSMUSG00000112082, Gm34983, Mgat1, Hbp1, Gm48873,
Vrk1, H2bc9, H3c7, Dph3, Oxnad1, Gm48931, Cln5, Fbxo32, Gm15943, Alg1, Wdr90, Dus3l, Wdr7, Ehd1, Gm14963, Dtx4, Il1rn, Nat10, Fitm2, ENSMUSG00000053353, Ift80, Smc4, Npr1, Them4, Lmo4,
Ctbs, Ccdc180, Nrdc, Faf1, Plk3, Mthfr, Clcn6, Pitpnb, ENSMUSG00000099219, Gm27680, Fis1, Smarcad1, ENSMUSG00000056771, Mgst1, Tfpt, Prpf31, Arhgef1, Cebpg, Gm44995, Rab30, ENSMUSG00000074024, Pafah1b2, Dnpep, Rab7b, Suco,
Ormdl2, Sarnp, Meis1, Lhx1, Plekhh3, Tex2, Esyt2, Gm48079, Lrrc63, Lcp1, Gm49406, Atf7, Tnk2, ENSMUSG00000097139, Mapk14, Hnrnpul2, Ttc9c, Patl1, Elmo2, ENSMUSG00000087684, Gm37305, Ccnl1, Serpini1, Pdcd10, Pgm1,
Dhrs3, Tnfrsf1b, Tmem33, Gm40314, Hcar2, Gars1, E230016M11Rik, Rab7, Fosb, Gm16180, Snord13, Ndufa13, Tssk6, Tecr, Aktip, Mir7687, C920006O11Rik, Faim, Diaph2, Hjurp, Dtymk, Adcy10, Rpl21-ps1, Gm37800, Hnrnph3,
Pbld2, Fam174c, ENSMUSG00000040195, Zfp207, ENSMUSG00000085578, 4833417C18Rik, Becn1, Dnajb9, Mir5627, Ctsl, Eaf1, Mettl6, Ero1a, Rnase4, Ang, Dcaf11, ENSMUSG00000053588, Maff, Josd1, ENSMUSG00000052414, Atp13a3, Atg3, Slc35a5, Acat2, Lars1,
Ptgr3, Neat1, Esrra, Add3, Acp2, ENSMUSG00000086206, Tmem87b, Kcnb1, 1110018N20Rik, Dido1, Abcd3, Macf1, Pex10, Slbp, ENSMUSG00000106834, Gm19619, Aff1, Drc10, Tpcn1, Kmt5a, Orai2, ENSMUSG00000097321, Gm45838, Tti2, Gm47175,
ENSMUSG00000094201, Polr2m, Tent5a, Poglut2, Bivm, Stx6, ENSMUSG00000103242, Tmem63a, Hbs1l, Cdc40, Ranbp2, Apba3, Gm18391, Gm35865, Shmt2, Nab2, Il23a, Septin8, Nfkbia, ENSMUSG00000110393, Il3ra, Gm48860, Lrmda, Psme1, Gm26329,
Soat2, Bcl6, Gm37419, Lnpep, Apc, Tcirg1, Marveld1, Phpt1, Slc25a25, Tnfaip6, ENSMUSG00000105465, Fam110a, Foxs1, Gm14321, Gid8, Miso1, H2ac19, ENSMUSG00000106587, H2ac18, Gm20634, ENSMUSG00000087610, Sh3glb1, Mdn1, Tmem268, Paqr7,
Slain2, Pcgf1, Gm43963, Tnfrsf1a, Gm17088, Plekhg2, Pnkp, Ftl1, ENSMUSG00000110350, Akap13, Tmem135, Thsd1, Tmem192, Gm45242, Kxd1, Zfp1, Dpagt1, Flna, Gm14860, Gm15201, Sumo1, Ugt1a7c, Tor1aip1, Tor1aip2, Rhobtb1,
Rexo1, Dram1, Gm12043, Canx, Uqcrq, Aldh3a2, Dhx33, Rad51b, Zfyve26, Prxl2c, Gm5086, Rps24, Ggact, 4930594M22Rik, Selenop, Atf1, Itgb5, Pkmyt1, Tedc2, Sil1, Gm50149, Tnfaip8, Fam111a, D930032P07Rik, Pi4k2a,
Hnrnpa3, Gm24574, Eif2s2, Golph3l, Gm42671, Mttp, Gbp7, Ltbr, Tmem41b, ENSMUSG00000085672, Gcdh, Angptl8, ENSMUSG00000111666, Ccdc22, Gm36995, Hsd17b10, Mid1, G530011O06Rik, Sema4c, Ugt1a6b, Ugt1a6a, Ptgs2os2, Ginm1, Ndufs7, Gng7,
Chpt1, Zmat5, Uqcr10, Xbp1, Xtbd1, Tnfsf13, Msl1, Hdac5, Mir8101, Abca8b, H3f3b, Sos2, Gm47748, Ppp2r5c, Gm19605, Nqo2, Zfp493, Gm32307, Gm47921, ENSMUSG00000093034, ENSMUSG00000086124, Ngdn, Wdfy2, Mir8098, ENSMUSG00000115715,
Rab40c, Itpr3, Lrrc73, Xdh, Gm20939, Pcdhgb5, Malt1, Afg3l2, Slc3a2, Ffar4, Cacul1, Wdr5, Clp1, Nr1h3, Uqcc1, ENSMUSG00000105610, A530020G20Rik, Mib2, Abcb1a, Naa25, 2210408F21Rik, Gm25260, Mthfd2, Gm43890, Mxd1,
Tmcc1, Dusp16, Vasp, Mgmt, Rplp2, Tfdp1, Acsl1, Commd4, Eef1a1, Il1r1, Rhbdd1, Ikbke, Gm31763, 2610008E11Rik, Glipr1, Tbc1d15, ENSMUSG00000112716, H2az2, 1810010H24Rik, Btf3-ps13, ENSMUSG00000112096, Flvcr2, Zc3h14, Gcnt2, Ranbp9,
Fgd3, Spin1, Atg10, Wdr41, Zbed3, Nisch, ENSMUSG00000093387, Scrib, Zfp740, Fam234a, Lclat1, Srfbp1, ENSMUSG00000098974, ENSMUSG00000043488, ENSMUSG00000098986, Aldh18a1, Gm30381, Sec16a, Niban2, Gm13523, Ddb2, Ckap2l, Gm14023, Tbc1d20, Tpd52,
Acad9, Jade1, Snx27, Trmt10a, Bcl10, Ttc39a, Ttc39aos1, Stx18, Pparg, Dgat2, Ifitm2, Gm45717, ENSMUSG00000045746, ENSMUSG00000104484, Ankrd11, Tcf25, Snhg5, Mon1a, Gm23126, ENSMUSG00000099959, Ctse, Ptgs2, Ptgs2os, Nuf2, Uap1,
Gm37748, Vnn3, Spryd4, Snord49b, Snord49a, 2410006H16Rik, Abcc3, Ormdl3, Nbr1, Ddx5, Arsg, Csnk1d, H4c8, Gm11335, Txndc5, Kif13a, Gm47602, Slc25a30, Tmbim6, Pla1a, Ifngr2, Brd4, Gm26549, Rprd1a, 2010003K11Rik,
St6galnac6, Bbs5, Tmem62, Slpi, Phc3, Ntrk1, Tifa, Asph, Cldn12, Slc2a9, Smim14, Gm43552, ENSMUSG00000107195, Dck, Zfp1007, Arpc3, Rabgef1, Gpr146, ENSMUSG00000085264, Zfp212, Gm43912, Clec2d, Etfrf1, Dnai7, Opa3,
Hnrnpl, Dbp, Stard5, Gm16638, Gm44729, Rnf40, Cfap119, Ciapin1, Coq9, Zfp809, Chek1, ENSMUSG00000101223, Inpp1, Cnppd1, Retreg2, Zfand2b, Sh3bp4, Klhl12, Gm37935, Prdx6, Mtarc2, Mob3a, Izumo4, Cdk4, Esyt1,
Fam161a, ENSMUSG00000085772, Cnot8, Dlx4, Tmc6, Gaa, Sypl1, 4933406C10Rik, Numb, Mtr, H2bc6, ENSMUSG00000080741, ENSMUSG00000085603, Cdc14b, Zfp273, Gm15322, Gnpnat1, Mir6539, Plec, B230307C23Rik, ENSMUSG00000097874, Fem1c, Nedd4l, Ubr3, Gm13632,
Cerkl, Calcrl, Xrn2, Gnas, ENSMUSG00000103843, Ash1l, Dap3, Ciart, Eri3, Tmem50a, B3galt6, Mrfap1, Gm43020, Ociad1, Slc8b1, Lncpint, Akr1b1, 1600020E01Rik, Rab43, 2310001H17Rik, ENSMUSG00000107839, Gm45091, Akt1s1, Mir707, Klf13,
Zfp688, ENSMUSG00000091443, Gpat4, ENSMUSG00000103925, Msmo1, Elmod2, ENSMUSG00000090217, Hyou1, ENSMUSG00000111088, Pik3cb, Camp, Acvr2b, Tmem237, ENSMUSG00000097573, Tpr, Odr4, Drc8, B430219N15Rik, Aig1, Zup1, Gstt1, Thap2, Mbd6, ENSMUSG00000092593, Hspa4,
Abhd15, Tefm, Psme3, Pnpla8, Gm47096, Gm8075, Tbce, Cks2, ENSMUSG00000113737, Fbp2, 1810034E14Rik, ENSMUSG00000112964, Lgals3, Lats2, Gm49361, Retreg1, Otulin, Zfp707, Rangap1, Snx29, Arhgap26, 4930592I03Rik, Atl3, Psat1, Sorbs1,
Morrbid, Tmx4, 6430573P05Rik, Hax1, Gm19710, Dram2, Cept1, Slc44a3, Rheb, Lias, Rpl9, Zfp326, Camkk2, Gm43684, Luc7l2, Prr15, 9130019P16Rik, Copg1, Gsk3a, Gm44702, Catsperg1, Zfp568, 2610021A01Rik, Tbc1d17, Zfp696,
Fcor, Gm39121, Rbpms, Panx1, Trf, Gnl3l, Relch, Pign, Creg1, Tnfaip3, Sgk1, Gm48086, Eml6, Inpp5k, Gm48467, Nherf1, Llgl2, Syne2, ENSMUSG00000113440, Rreb1, Itga1, Gm49395, Samd8, ENSMUSG00000115946, Gm26569,
Paxbp1, 4931406G06Rik, Tfb1m, 1700102H20Rik, Ezr, Psmb1, Tbp, Hcfc1r1, Thoc6, Akap8, Wdr36, Csnk1a1, Gm45871, Cstf2t, BC037704, Anapc2, Ssna1, Agpat2, Lcn2, Gm13872, Sirpa, Cyp24a1, Exosc9, Slc7a11, ENSMUSG00000036381,
Gba1, S100a8, Pla2g12a, ENSMUSG00000084807, Dnajb6, ENSMUSG00000053121, Gm42803, Ywhag, C5ar2, Egln2, Akt2, 1700020L13Rik, Wdr62, Cebpa, Eif3c, ENSMUSG00000097000, Znrf1, Pate2, Hyls1, Atp5mg, Elovl5, Nck1, Ccrl2, Timm8a1, Inpp4a,
Idh1, Zcchc2, Gm7160, Rassf5, Rrp15, ENSMUSG00000097784, Ccdc170, B230208H11Rik, Mir6905, Gtf3c6, ENSMUSG00000065870, Snord3a, Smarcb1, Aldh1l2, Rab5b, Pym1, Rab1a, Llgl1, Flot2, Brip1, Brip1os, G6pc3, ENSMUSG00000064663, 3110056K07Rik, Arid4a,
Gm47650, Pld4, Zfp386, ENSMUSG00000114372, Gfm2, Nsa2, Gtf2h2, Gm18811, Tgm1, Sorbs3, Gm8705, Mroh1, Eif4g1, Gm21926, Gnl1, Prr3, Srsf7, Ttc39d, Abhd3, 4930563E18Rik, Cabyr, Smad7, Gm20544, A330032B11Rik, Pyroxd2,
Slf2, Slk, Gsto1, Pdcd4, Celf1, Dgkz, D330050G23Rik, Kiz, Ssr3, ENSMUSG00000048916, Slc31a1, Fkbp15, Usp1, Fbxo42, Slc75a1, Gm24524, Tpst2, ENSMUSG00000081282, Agfg2, Creb5, Jagn1, Cdkn1b, Hnrnpul1, Fcgrt, Tubgcp5,
Gm32633, Ttll13, Il4ra, 9430038I01Rik, Inpp5a, Evi5l, Ing1, Rad23a, Tsnaxip1, Ranbp10, ENSMUSG00000085030, Cox7a2, Gripap1, Nxt2, Gm38342, Ankzf1, Atg9a, Gm25663, Gm29170, Gm9687, Tcf3, Gadd45b, Ttc41, Cradd, 5730420D15Rik,
Myl6b, Rpl41, Rtn4, Cyb5d1, Naa38, Hexim1, Gm49326, Acot1, Ddx24, Ankrd9, Adss1, Prss16, Dok3, Naa35, Gm28557, Gch1, Prmt5, Tars1, Rad21, Atad2, Triobp, Naa60, Gm20695, Slc25a27, Cyp39a1,
Pkdcc, Cep120, Ska1, Fen1, Tmem258, Cfap43, Odf2, Slc25a12, Wdr76, Snhg11, Zbtb10, Gm38160, Psmd4, Strip1, ENSMUSG00000078604, Ampd2, Zmym6, Smpdl3b, Fuca1, Gm29254, Tmem156, Cox18, Tmem116, Ran, Rny1,
2610306M01Rik, Shq1, Aicda, ENSMUSG00000108333, Rras, Mphosph10, Mcee, Fzd4, Polr3e, Fam53b, Rnh1, 1700030J22Rik, Tfe3, Emd, Ercc6l, Ctps2, ENSMUSG00000103030, Slc16a14, Agap1, Vps4b, Esr1, Aldh8a1, Os9, Ccm2, Kdm6b,
Taf15, Gm12359, Casc3, Brca1, Srsf5, ENSMUSG00000112880, Sel1l, Kcnk13, Gskip, 4930447K03Rik, ENSMUSG00000114732, ENSMUSG00000114525, Ccnh, Rpl15, Nkiras1, 1700123O20Rik, Rap2a, Gm49095, Klf10, Scaf11, Cela1, Naa50, Il10rb, Mea1, Klhdc3,
Pank1, Stam, Stamos, Gm43761, Mfap1a, Itpripl1, Zfp341, ENSMUSG00000097602, Edem2, Zmynd8, Zfp217, Tpd52l2, Rnf13, Insrr, Chtop, Polr3gl, Larp7, Zgrf1, Gm43724, Med8, Szt2, Ppt1, Rps6ka1, Depdc5, Fam193a,
Acox3, Gm42983, Gm15747, Hoxa1, Hotairm1, ENSMUSG00000098537, Aak1, Gm44418, Klf15, Irf2bp1, Gm44641, Tnfsf13b, BB014433, Gsr, Slc35e1, Dhps, Gan, Cwf19l2, Gm48677, Ano10, Sacm1l, Tram2, Coq10b, Gm15373, Capn10,
Ncf2, Tor3a, Smyd3, Gm16364, Cdk19, Gm47388, Gm47719, Gm47718, Cct4, Slc22a4, Akap10, Smarcd2, Rhbdf2, Slc38a10, ENSMUSG00000085636, Ifrd1, ENSMUSG00000113478, Lman2, Extl3, Samd12, Gm28976, Oplah, Eef2kmt, Mir6367, Tmem50b,
Lmf1, Gm36199, ENSMUSG00000118642, Trem2, Bin1, Fam53c, Synpo, Ccdc85b, Ppp2r5b, Gcnt1, Spata6l, Rtf2, LOC118568483, Zbp1, Zfp512b, Zc2hc1a, Dcun1d1, Elf2, Cd1d1, Etv3, Adar, Clcc1, Prpf38b, Nsmaf, Hdac1,
Pink1, ENSMUSG00000098364, Steap4, ENSMUSG00000105068, Bloc1s4, Gm43701, Gm42802, ENSMUSG00000106282, Mlxip, Ssc4d, Tfec, Tpk1, Nagk, Ccdc174, Gm44712, Atg7, E030018B13Rik, Ptpre, Dhcr7, Snapc2, Mon1b, Tsnax, Zfp266, Ccdc15, Rpsa,
Gm24044, Snx12, Pgk1, Sat1, Mob4, Aamp, Pnkd, Ppip5k2, Axdnd1, 1700047M11Rik, Mtarc1, Tube1, Fam229b, ENSMUSG00000111923, Xpot, Sertad2, Ugp2, Gas7, Atp5mc1, Gm11714, Engase, Dld, Vti1b, Gm30025, Nek9,
Gm6566, Foxf2, 1700018A04Rik, ENSMUSG00000098266, Higd2a, Nop16, Tnpo1, Smim15, Ghitm, Rnase10, ENSMUSG00000098308, Csf2rb, Polr3h, Map3k13, Fetub, Gsk3b, Svil, Zscan30, F830208F22Rik, Incenp, ENSMUSG00000118100, Gm50324, Gda, Gm47773, Btaf1,
Trub1, Rpp38, Ttll11, Cd302, 3300002I08Rik, ENSMUSG00000085655, Plk4, Selenbp1, Gm43408, Ndufaf4, C9orf72, ENSMUSG00000084828, Ptgr1, Ptbp3, ENSMUSG00000046145, Tmem35b, Nadk, Btbd8, Cox6a1, ENSMUSG00000107288, Ccdc62, Psph, Gm43598, Cycs, 5430402O13Rik,
Sfxn5, Gm44249, Tatdn2, Gapdh, Ldhb, Epn1, Qpctl, Snrpd2, Eml2, Yif1b, ENSMUSG00000074141, Gm45737, Gm45223, Trim21, Lyrm1, Tlcd3b, Nadsyn1, Hmgb2, Cnot1, Enkd1, 4933405L10Rik, Zfp426, Cenatac, ENSMUSG00000052143, Ptpn23,
Ss18l2, 1810030O07Rik, F9, ENSMUSG00000015290, Slc10a3, Sh3bgrl, Gla, Hnrnph2, Gm37127, ENSMUSG00000089429, Hlx, ENSMUSG00000094131, Gm48727, Pex7, Fyn, Vsir, Ddx50, Gas2l3, Gm32468, ENSMUSG00000098057, 4930412M03Rik, Igfbp4, Jmjd6, Mettl23, Mir1932,
Myadml2, Myadml2os, Aspscr1, Atxn7l1, Ptch1, ENSMUSG00000114554, ENSMUSG00000114055, Ap3m1, Adk, Slmap, Txndc16, Gpr137c, Slc7a7, Gpaa1, Tspo, Ergic1, ENSMUSG00000117050, Pi16, Sgo1, Ccny, ENSMUSG00000117573, Ppp6r3, 1810055G02Rik, Fosl1, ENSMUSG00000098462,
ENSMUSG00000097636, Atrnl1, Gm37851, Map3k20, Phf21a, Pak6, Eif3j1, ENSMUSG00000104603, Lbp, Cass4, Armc1, Foxo1, Gstm2, Pde4b, Kdm4a, Nub1, Ugdh, Septin11, Gm43173, Pxn, Slc7a1, Katnal1, Gm20619, Asns, Nrf1,
Znrf2, Mad2l1, Gm15402, ENSMUSG00000101162, 9330104G04Rik, Zfp607a, Atf5, Nup62, Gm44777, Pik3c2a, ENSMUSG00000108461, Gm45411, Crnde, ENSMUSG00000054069, Lonrf3, Apool, Ptp4a1, Rpe, Dbi, 3110009E18Rik, Zranb3, R3hdm1, ENSMUSG00000096712, ENSMUSG00000049881, Rasal2,
Sft2d2, Fcrlb, Dnmt3l, Rab21, ENSMUSG00000112301, Rab3ip, ENSMUSG00000112627, Tbk1, Plek, Larp1, Specc1, Myo1c, Gm17268, Ap2b1, Spata32, Slc25a10, Adck1, Gm5655, Dglucy, Cpsf2, Ndufb1, Zscan26, 9430065F17Rik, 9330111N05Rik, Gm4211,
ENSMUSG00000089940, Adamts6, Rpp14, Arl11, Cpq, ENSMUSG00000115854, 8430426J06Rik, Parvg, Ubald1, Lpp, Rabl3, Gtf2e1, Pcnp, Adamts5, Bnip1, Trp53cor1, Mrpl49, Fau, Rtn3, Tmem216, ENSMUSG00000086213, Lcor, Gm25147, Gm16323, Mfap1b,
Cfap61, Dsn1, Tomm34, ENSMUSG00000097786, Mgst2, Mir8120, S100a13, S100a1, Txnip, Extl2, Coa7, ENSMUSG00000094405, Inpp5b, Ak2, Miip, Fv1, Agtrap, Babam2, Lcorl, Art3, Gm42651, Adap1, Nr2c2, Foxp1, Fkbp4,
Gm10069, Zfp628, Arhgap35, Gm44589, Irgq, Gm53033, ENSMUSG00000084974, Numbl, Zfp420, E2f8, Chd2, Arap1, Pdzd9, ENSMUSG00000108935, ENSMUSG00000053358, Itgal, Tacc2, F10, Cdc16, Trappc11, Rfwd3, Ddx25, Pus3, Robo3, Alg9,
Nrg4, Snx33, Rbmx, Mageh1, 9530051G07Rik, Rb1cc1, ENSMUSG00000090031, Gpr35, Actr3, BC085271, Suox, ENSMUSG00000085652, Iba57, Tmem11, Gm12273, Wdcp, Eif2b2, Zfp748, Mrpl36, Cert1, Pde4d, Ankrd28, Nudt18, Zfp706, Gm26766,
Dgat1, Pacsin2, St6gal1, Prss21, Gm17133, Ypel5, Chka, Mrpl11, Fth1, Sec61a2, Hacd1, Pkn3, P2ry1, ENSMUSG00000102564, Asic5, Mettl25b, Isg20l2, Pmvk, Rprd2, Tmem38b, Orm2, Tent5b, Camta1, Klhl7, Wdfy3,
Prkrip1, ENSMUSG00000089783, Gm43645, Bri3, Tpra1, Rhpn2, Zfp141, Uevld, Ticrr, Tlnrd1, Gm44751, Ndufc2, Gm18943, Rab6a, ENSMUSG00000082922, Fbrs, Agpat5, Slc7a2, Mtus1, Rwdd4a, Cmip, Rexo2, Scamp2, Trip4, Dcaf1,
Gpx1, Suv39h1, Maob, Zmat1, ENSMUSG00000093843, 2810414N06Rik, Plekhg1, 1110002J07Rik, Gm26576, ENSMUSG00000054027, Ddx56, Tns3, Serpinf1, Gm12336, Prpf8, Rab11fip4os2, Smg8, Stat5b, Lyzl6, Gm22000, Ttyh2, Cybc1, 5430401H09Rik, Gm7008, ENSMUSG00000096349,
Rdh12, Riox1, Gm26571, H2ac14-ps, ENSMUSG00000105238, H2bc14, Tpmt, Kdm1b, Cenpp, Nol8, Ubqln1, ENSMUSG00000021557, Ndufs6, Gm48133, Gm35215, Cep15, Gm49355, ENSMUSG00000114352, Tmem253, Pabpn1, Rabggta, Gpr180, Ncald, Oxr1, Angpt1,
Sun2, ENSMUSG00000080527, Cbx5, Hnrnpa1, Fgd4, Kifc1, Fem1a, Osbpl1a, Rnf125, ENSMUSG00000088804, ENSMUSG00000114210, Malat1, Taf5, Tprn, Ak1, Sestd1, Gm10800, Ccdc9b, Ino80, Ubox5, Fastkd5, Pogz, ENSMUSG00000097299, ENSMUSG00000097539, Dph5,
A930005H10Rik, Glipr2, Rnf20, Tesk2, Anxa3, Zfp655, Coxfa4, Nt5c3, Exoc6b, Apoc2, Ech1, Zfp260, Ube3a, 1810008I18Rik, Abhd17c, ENSMUSG00000097016, Ctsc, Gm45220, Gm44507, Clpb, Gm4275, Cyp4v3, Borcs8, Rfxank, ENSMUSG00000079033,
Zfp617, Gm45747, A830035O19Rik, Gm36927, Snx14, Gm37401, Gm10030, Wdr44, Rpl39, Zdhhc9, Ftx, Hibch, Bmpr2, Slc35f5, Tada1, Pde7b, Amd1, Ccdc138, Ikzf1, Bacc1, ENSMUSG00000095969, Map3k3, Ftsj3, Psmc5, Gm11747,
Gm36495, Gemin2, Gm527, Zbtb1, Aldh6a1, Lin52, Tshr, Cep128, H2bc7, H2ac7, ENSMUSG00000105924, Gm32834, Sptlc1, Mctp1, Lhfpl2, Mocs2, Parp8, Dlgap5, Pnp2, Zmym2, ENSMUSG00000097997, ENSMUSG00000098626, Nadk2, Adcy8, Vps28,
Gm24204, Gpr84, Qki, Wdr27, 1600012H06Rik, Gm26885, ENSMUSG00000092240, Tnfsf14, Mapre2, Hspa9, Cd14, ENSMUSG00000087597, Acaa2, Gm23119, Plpp6, Stn1, ENSMUSG00000092966, Itprip, Card9, ENSMUSG00000085201, Wipf1, Mmp24os1, Prpf6, Gm23592, Rpl22l1,
ENSMUSG00000103827, Siah2, 4930593A02Rik, ENSMUSG00000105819, Synpo2, Pdlim5, Elavl2, Magoh, Acot7, Galnt11, Mxd4, ENSMUSG00000107193, 2010109A12Rik, Ccni, Gm43019, Pan3, Slc35b4, Gm17034, Mogs, Apobec1, Arpin, Rccd1, Gm15413, Ppme1, C2cd3,
Wee1, Bet1l, Ric8a, Taldo1, ENSMUSG00000088176, Erlin2, Dpep2, Wdr59, Rnf166, Ctu2, Zfp558, Map4, Azi2, Gemin8, Gm37368, Tnfsf4, Tfb2m, Cnst, Ppil4, Gm48728, L3mbtl3, Slc17a8, Gm29585, Fbxo48, Eldr,
Pus10, Pex13, Irf1, Lgals9, Bcas3, Thra, Cntnap1, Ccr10, Polr1f, Etv1, Jkamp, L3hypdh, ENSMUSG00000097081, B3galnt2, 4930401O12Rik, Sfxn1, Zfp874a, Gm38307, Nudt13, Actr8, Ipo4, Tpt1, Gm4285, Gm30246, Azin1,
Gpt, Tab1, Aaas, Gm36246, Bmerb1, Ifitm7, Marf1, 9230117E06Rik, ENSMUSG00000116840, Mtch1, Pex6, Safb2, Safb, Lonp1, Adgre1, Tcf4, Atp9b, Fbxo15, Gm50151, Slc15a3, ENSMUSG00000118027, Dock8, Optn, Zscan29, Stk35,
Gm14052, Entpd6, Adnp, Hdgf, Zbtb7b, Ensa, Tmem67, Atp6v1g1, Haus6, Fggy, Prdx1, Yars1, S100pbp, Pdik1l, H6pd, D5Ertd579e, Tbc1d1, Lin54, Smim30, 1110019D14Rik, Vhl, Gm7457, Zfp940, Gm26554, Blm,
ENSMUSG00000110195, Gm25636, Ctf1, Mcmbp, Pex11g, Adam9, 1700051O22Rik, Gpt2, Nlrc5, St3gal2, Gm31718, Mir101c, Ift46, Parp16, Aqp9, Cmtm6, Trak1, Rpl10, Pls3, Tspyl2, Wdr12, Ctdsp1, Gin1, Mdm4, Gm29257,
Atp2b4, ENSMUSG00000094668, Ptprk, Zwint, ENSMUSG00000095615, Cdk17, Slc16a7, A730063M14Rik, Commd1, Rps27a, Clhc1, Dock2, Trappc2b, Med9, Med9os, Gm45605, Polr2a, Ccl3, Sumo2, Adi1, Jdp2, Gm47863, Syne3, Slc25a47, Zkscan8,
Gpld1, Bloc1s5, Gm47400, ENSMUSG00000114662, Jarid2, Ptdss1, Mterf3, Tert, Mrpl52, Spryd7, 1700108F19Rik, ENSMUSG00000115200, Zhx2, Abcd2, 2610318N02Rik, Mir301b, Pigz, Gm49731, Bex6, Plcxd2, Tmem242, Riok2, Gm53028, Tsc2, Nthl1,
Gm50225, Cd320, Flot1, Micos13, Qpct, Paip2, Gm50163, Snx24, Gm50345, Anxa1, Pum3, Ankrd22, A230108P19Rik, Ankrd16, Apbb1ip, Ehmt1, Dph7, 0610009E02Rik, Ralgds, Cd82, Elp4, Immp1l, Sec62, Zfp639, Map9,
Prcc, Adh5, Znhit6, Ssx2ip, Cryz, Tyw3, Otud6b, Ndufs5, Mtf1, Csf3r, ENSMUSG00000101493, 5031425E22Rik, Srpk2, Poln, Haus3, Klhl5, Pitpnm2, Plod3, Znhit1, Gprin3, Gm42889, Pcbp1, Oxtr, M6pr, Zfp384,
Gm31108, Tmem150b, Mzf1, Cd33, Gm44668, Gm44861, Rrp8, Ilk, Kat8, Ate1, Elavl1, Ufsp2, Cfap96, ENSMUSG00000080058, Colgalt1, Lonp2, Gm10722, Gm10717, Casp4, Mmp8, Stag1, Uba5, Acad11, 2010315B03Rik, Ddx3x,
Kdm6a, Cetn2, Nsdhl, Ikbkg, Klhl15, Mir5103, ENSMUSG00000102336, Txndc9, Disp1, A330023F24Rik, Gm16897, Scml4, Oaz1, ENSMUSG00000090230, Tmtc2, Gm15663, Gm36283, Nup107, 4921536K21Rik, Dusp18, Clint1, Vdac1, Mrpl55, 2610507I01Rik, ENSMUSG00000083212,
Tmem220, 2810408A11Rik, Neurl4, AA465934, Mks1, Rpl23, Dhx58, Map2k6, Kcnj2, ENSMUSG00000112171, Acot4, ENSMUSG00000113475, Dnal1, Golga5, Ripor2, Gm10790, Il6st, Rarb, Gm48162, Klf5, Spag1, Taf2, Gtpbp1, ENSMUSG00000089680, Itgb7,
Cdip1, Mpv17l, Pdxdc1, Gm26769, ENSMUSG00000086324, Stk38, Atp6v1g2, Nfkbil1, Rhoq, 0610012D04Rik, Rps6kb2, A930007I19Rik, Ablim1, Fbh1, Trub2, Coq4, Fpgs, Zbtb6, Zeb2, Acvr2a, Phospho2, Cfap210, Hat1, Bloc1s6os, Snrnp200,
1810024B03Rik, Shld1, Plcb1, Ralgapb, Gm14221, Fmo5, Rap1a, Lrif1, ENSMUSG00000057359, Mir760, ENSMUSG00000105057, Gne, Tnc, Junos, Cdkn2c, Ptch2, Ago1, Luzp1, Crocc, ENSMUSG00000088359, Gm43566, Gm26608, Grpel1, 2210406O10Rik, Gm42642,
Ing3, Gm45218, Lmod3, ENSMUSG00000108185, Mir7043, Gm17089, Atf7ip, Gm44140, Tomm40, Pak4, Dmkn, AW146154, Gm20449, Saa3, Gas2, Gm44647, Usb1, Cdk10, Tmem25, Gm48702, Acat1, Atosa, Dbr1, Hyal2, Gpd1l,
Usp11, Mir223hg, Rab9, Eif5b, Gm17767, Slc11a1, Sp140, Adipor1, Gm37799, Mr1, Gm18407, Ahctf1, Pias4, Tmcc3, B4galnt1, Chrnb1, Slc16a6, Pcnx4, Entpd5, Isca1, ENSMUSG00000089875, Arrdc3, Adgrv1, Srek1, Ube2e2,
Mir3075, Gm49032, Klhl33, Acin1, Gm4606, Diaph3, Clybl, Mtmr12, Eny2, Nudcd1, Sack1a, ENSMUSG00000116498, ENSMUSG00000099034, Tef, Tmt1a, Nagpa, Nde1, Yars2, Cyp2ab1, Liph, Kpna1, Atp6v1a, Zbtb21, Atp6v0c, Mettl26,
ENSMUSG00000117575, Taf8, Cdc23, Cd74, Katnal2, Tshz1, Ndufs8, Gm50198, ENSMUSG00000117699, Cpeb3, Blnk, Gm28641, Surf2, Surf1, Set, 8430437L04Rik, ENSMUSG00000075020, Usp8, Dlgap4, Gyg1, Ints3, Mcub, Dnajb4, 1810013D15Rik, Cth,
Smim8, Rnf38, Grhpr, Ak4, Oma1, Eif2b3, Gnl2, Thrap3, Eloa, Cdc42, Tmco4, Mad2l2, Atp10d, Sdad1, P2rx4, Ufsp1, Mir8116, Nod1, Slc25a26, Kbtbd8, ENSMUSG00000085413, Adipor2, Wnt5b, Gm15856, Gm16557,
Phb2, Emg1, Mlf2, Gm44086, Isoc2a, Lig1, Zswim9, E130208F15Rik, Irf3, Bcl2l12, Rps11, ENSMUSG00000076036, Gm14377, Arrdc4, ENSMUSG00000069196, Gm21057, Idh2, Unc45a, Emsy, P2ry2, Anapc15, Stk33, 1700095J03Rik, Gm7418, Osgin1,
Gse1, Cyba, Cep57, Zfp653, Gm16845, Gm49318, ENSMUSG00000074284, Stt3b, Dock11, Slc40a1, Nab1, Hdac4, Rabif, Cfh, C130074G19Rik, Eprs1, Gm37849, Pcmt1, Bend3, Rtkn2, Sros1, Tbrg4, Lgalsl, Gm12037, Mat2b,
Lsm11, Prpsap2, Cd68, Tmem256, Eif5a, Slfn10, Tmub2, Septin9, Dus4l, Cog5, Nudt14, Zkscan3, H2bc3, H2ac5-ps, Cmah, Nup153, Rnf144b, ENSMUSG00000110477, Hacl1, Btd, Gm49387, Ptger2, Gm49302, Siah3, Gpalpp1,
Nufip1, ENSMUSG00000114980, Rimoc1, Gm2093, Prlr, Amacr, Ubr5, Gm49312, Tns2, Txndc11, Yeats2, Il1rap, Hacd2, ENSMUSG00000116927, Acat3, Rnps1, D330041H03Rik, Metrn, Ppil1, Ralbp1, Mettl4, 2700099C18Rik, Pkd2l2, Gm23205, Eef1g,
Frat2, Gm13459, Ntng2, Rabgap1, Zbtb26, ENSMUSG00000109667, Cers6, Ivd, Slc27a2, Nnat, Mocs3, Dpm1, ENSMUSG00000093752, Pld1, 4931440P22Rik, Lekr1, Sh3d19, Cnn3, Gbp3, ENSMUSG00000104903, Tstd3, Ubap1, Stra6l, Fktn, Scp2,
Lrrc41, Uqcrh, Gm21969, Galntl5, Insig1, Gm15981, Chic2, Tmed5, Prkab1, Mapkapk5, Adam1a, Gm42878, Rhof, Gm38102, Gusb, Mcm7, Tnrc18, Cald1, Retsat, Plxna1, Irak2, ENSMUSG00000101191, Pde6h, Tarm1, 1600014C10Rik,
Polg, ENSMUSG00000108599, Gm44704, Crebzf, Usp47, Efnb2, ENSMUSG00000040467, Jund, Nr3c2, ENSMUSG00000098534, Gm5914, Fbxo31, Nup133, Gm45890, Gm10719, Mmp27, Chordc1, Ilf3, Or8g2, Plekho2, Tcf12, Uxt, A230072C01Rik, Ly96, Slc39a10,
Rnasel, Gm36975, Rab3gap2, Sash1, Hivep2, Zbtb24, ENSMUSG00000094523, Gm23241, Gm23582, Nprl3, Gm12306, ENSMUSG00000088787, Derl2, Pipox, Acaca, Rsad1, Slc25a39, Kctd2, Atp5pd, Pgs1, Trib2, Gm40474, Acyp1, ENSMUSG00000106595, Gm47730,
Gm48163, Mir686, Ptk2b, Reep4, Gm5960, ENSMUSG00000093394, Gm25897, Tfcp2, Zfp263, Spidr, ENSMUSG00000087556, Rubcn, ENSMUSG00000087190, Rpl10a, Gm49889, Zfand3, Pram1, Gm31645, Matr3, Nxf1, Fxn, Zdhhc12, Swi5, Nr4a2, Serping1,
Ube2l6, Lgr4, Exd1, Sptbn5, Il1b, 4930405A21Rik, Ube2c, ENSMUSG00000086453, Zfhx4, Fndc3b, ENSMUSG00000077420, ENSMUSG00000103564, ENSMUSG00000103261, Glt28d2, Gm37240, Setdb1, Fubp1, Pdp1, Lexis1, Leprot, Osbpl9, Mfsd2a, ENSMUSG00000086443, Trit1, Sfpq,
Pef1, Rbm33, Pcdh7, Rchy1, Thap6, Bmp2k, Gm9484, Srrd, Hps4, Ptpn11, Gng11, 0610030E20Rik, Timcc, Rpn1, Gm44101, Ogg1, Gm15492, Hrh1, Ccnd2, Pzp2, Klra2, Leng1, Mir330, ENSMUSG00000089636, Gm44686
